ZNF76
Homo sapiens, miEAA, TransmiR Transcription factors precursor

microRNAs (79):
- hsa-mir-10395
- hsa-mir-10398
- hsa-mir-103a-1
- hsa-mir-12126
- hsa-mir-12136
- hsa-mir-1226
- hsa-mir-125b-2
- hsa-mir-1271
- hsa-mir-128-1
- hsa-mir-1306
- hsa-mir-15a
- hsa-mir-16-1
- hsa-mir-1914
- hsa-mir-22
- hsa-mir-3115
- hsa-mir-3165
- hsa-mir-3176
- hsa-mir-32
- hsa-mir-361
- hsa-mir-3618
- hsa-mir-3652
- hsa-mir-3654
- hsa-mir-3655
- hsa-mir-3692
- hsa-mir-4467
- hsa-mir-4517
- hsa-mir-4663
- hsa-mir-4677
- hsa-mir-4706
- hsa-mir-4721
- hsa-mir-4738
- hsa-mir-4743
- hsa-mir-4744
- hsa-mir-4748
- hsa-mir-4753
- hsa-mir-4771-2
- hsa-mir-4781
- hsa-mir-5087
- hsa-mir-5090
- hsa-mir-5194
- hsa-mir-548al
- hsa-mir-5584
- hsa-mir-5587
- hsa-mir-5706
- hsa-mir-579
- hsa-mir-580
- hsa-mir-611
- hsa-mir-6125
- hsa-mir-6133
- hsa-mir-632
- hsa-mir-636
- hsa-mir-638
- hsa-mir-641
- hsa-mir-644a
- hsa-mir-647
- hsa-mir-6501
- hsa-mir-6758
- hsa-mir-6769a
- hsa-mir-6791
- hsa-mir-6793
- hsa-mir-6806
- hsa-mir-6810
- hsa-mir-6834
- hsa-mir-6848
- hsa-mir-6850
- hsa-mir-6852
- hsa-mir-6853
- hsa-mir-6862-1
- hsa-mir-6862-2
- hsa-mir-6866
- hsa-mir-6873
- hsa-mir-6884
- hsa-mir-6889
- hsa-mir-7110
- hsa-mir-761
- hsa-mir-7705
- hsa-mir-8075
- hsa-mir-935
- hsa-mir-95
